Organism: Macaca mulatta
Source: Gene Ontology annotations
Aspect: biological process
Evidence codes: IEA electronic annotation

Genes annotated directly (3):
- TRPV4 (transient receptor potential cation channel subfamily V member 4): involved in, IEA
- SLC7A10 (solute carrier family 7 member 10): involved in, IEA
- FLCN (folliculin): involved in, IEA

GO term: negative regulation of brown fat cell differentiation
Any process that stops, prevents or reduces the frequency, rate or extent of brown fat cell differentiation.
Identifier: GO:1903444
Synonyms: down regulation of brown adipocyte cell differentiation; down regulation of brown adipocyte differentiation; down regulation of brown fat cell differentiation; down-regulation of brown adipocyte cell differentiation; down-regulation of brown adipocyte differentiation; down-regulation of brown fat cell differentiation
Parent terms: is a negative regulation of fat cell differentiation; is a regulation of brown fat cell differentiation
Regulates: negatively regulates brown fat cell differentiation
